Phenotype: vegetative growth: decreased (glucose)
Species: Saccharomyces cerevisiae S288C
Database: Saccharomyces Genome Database phenotype annotations
Parent terms: is a vegetative growth: decreased

Genes whose perturbation gives this phenotype (1):
- CCR4 (CCR4-NOT core exoribonuclease subunit CCR4): null, classical genetics PMID:12395202
